# dibasic protein processing

Organism: Mus musculus
Source: Gene Ontology annotations
Aspect: biological process
Evidence codes: IEA electronic annotation; ISO sequence orthology

Any protein processing achieved by the cleavage of a peptide bond after two basic amino acids within a protein.

Genes annotated directly (1):
- Furin (furin, paired basic amino acid cleaving enzyme): involved in, IEA; ISO

Identifier: GO:0090472
Parent terms: is a protein processing
